Gene list: SPLEEN
Species: Homo sapiens
Database: Enrichr library TISSUES Curated 2025
Set type: genes or proteins expressed in a tissue or cell type
Resource: https://tissues.jensenlab.org/Search

Genes (703):
A2M, AASDHPPT, ABCA6, ABCA7, ABCC10, ABHD17A, ACAD9, ACOT2, ACP5, ADAM19, ADAM8, ADCY4, ADGRA2, ADGRG5, AFAP1L1, AFF3, AGPAT4, AIM2, AKAP5, AKNA, ALDH16A1, ALDH9A1, ALKBH5, ALLC, ALPK1,
AMER1, AMOTL1, ANKRD27, ANO9, ANXA11, ANXA9, AP1S2, AP4M1, APOBEC3F, APOC3, ARHGAP1, ARHGAP19, ARHGAP24, ARHGAP30, ARHGAP9, ARHGEF40, ARHGEF5, ARL11, ARL6IP5, ARMC5, ATAD2, ATG16L2, AURKB, B2M, BABAM1,
BBS12, BBS9, BCL10, BCL2L11, BCORL1, BLK, BLOC1S5, BMF, BMP5, BOC, BRAT1, BUB3, C1QA, C1RL, CA1, CADPS, CALCOCO1, CAMK2N2, CARD16, CARMIL3, CASP10, CASP2, CASP5, CASP7, CCDC106,
CCDC159, CCDC3, CCDC57, CCDC88B, CCL14, CCL15, CCL18, CCL19, CCL21, CCL22, CCL3L1, CCNA1, CCNG1, CCNG2, CCNI, CCNL2, CCRL2, CD163, CD19, CD2, CD22, CD52, CD53, CD5L, CD68,
CD72, CD79B, CDC20, CDH17, CDIP1, CDNF, CEACAM8, CELF6, CEP192, CETP, CFAP251, CFP, CGAS, CHD8, CHIT1, CHTF18, CISD1, CKAP4, CLDN19, CLEC17A, CLEC2A, CLEC6A, CLEC7A, CMC2, CMTM4,
CNDP2, CNGA1, CNOT12, CNOT6, CNPY3, CNST, CNTRL, COL16A1, COL1A1, COL8A2, COMMD3, CPLX3, CPSF6, CR2, CRKL, CRLF2, CRTC3, CSNK1D, CTNS, CTSC, CTSD, CTSK, CXCL16, CXCL6, CXCR4,
CYB5R5, CYP7B1, CYSLTR1, DDX52, DEDD, DEFA3, DENND1A, DENND2B, DENND6A, DERL2, DGCR6L, DGLUCY, DHX38, DNAJC5, DNALI1, DNASE1L3, DNHD1, DOCK6, DOCK8, DOLK, DOT1L, DPP9, DRD5, DSTYK, DUSP22,
DYSF, EED, EEIG1, EGFLAM, EHBP1L1, EIF3K, EIF3M, ELMOD3, EME2, EMP2, EMP3, ENY2, ERLIN1, ESAM, ESF1, EXOC3, EXOC3L1, EXOG, FAM110B, FAM13A, FAM162A, FAM168A, FBF1, FBXO8, FCHSD1,
FCMR, FCRL4, FCRL6, FGD2, FGD5, FHOD1, FIZ1, FKBP11, FLCN, FLNA, FLT3LG, FRMD1, FRZB, FUCA1, FUNDC2, FYCO1, FYRD1, FZD5, GAB3, GALNT10, GANC, GAS6, GBP4, GDPD2, GEMIN5,
GGPS1, GGT7, GIMAP1, GIMAP8, GINS2, GJA4, GLMP, GLRX, GLRX3, GNA14, GOLT1B, GPBAR1, GPN1, GPN3, GPR132, GPR137B, GPR18, GPRASP2, GRAP2, GSTK1, GTF2IRD1, GTF3C5, GYPC, GZMM, H1-2,
H1-3, H1-4, H1-5, H2AC11, H2BC4, H3C13, H3C7, HAPLN3, HBA1, HBA2, HBB, HBZ, HCAR1, HCK, HCLS1, HDAC3, HELB, HELZ2, HLA-DRB3, HMCES, HPN, HS3ST3A1, HSD17B4, HSH2D, HSPBP1,
HSPD1, ICMT, ICOSLG, IER5, IFFO2, IFIH1, IFIT5, IFNA5, IFNLR1, IGFBP3, IKZF3, IL17RC, IL17REL, IL23A, IL4I1, IL7R, IMPDH1, IMPDH2, INMT, INPP5J, IRAK4, IRF3, IRF4, IRF7, ITGA2B,
ITGAD, ITGB2, ITPR1, JADE2, JAML, JUND, KANK2, KANSL1, KBTBD3, KCNJ11, KCNK17, KCNMB3, KDM2A, KGD4, KHDRBS2, KLF2, KLHL21, KLHL6, KLRG1, KLRK1, KNDC1, L3MBTL2, LAG3, LAMC3, LAMTOR3,
LAPTM5, LARP7, LAS1L, LEFTY1, LEMD2, LGALS1, LGALS9, LILRA4, LILRB2, LILRB5, LOC102723996, LOC102724428, LOC102724652, LOXL2, LPCAT1, LPXN, LRRC25, LRRC75A, LSM3, LTB, LTBP3, LTF, LURAP1L, LUZP1, LY86,
LY9, MAN2B1, MAP3K11, MAPK7, MAPK8IP3, MBTPS1, MED15, MEF2B, MEGF6, MELK, METRNL, METTL5, MIB2, MICAL1, MICALL2, MIGA2, MLLT6, MMD, MOB3C, MOV10, MPEG1, MPZL2, MRAS, MREG, MROH1,
MRPS15, MRPS25, MS4A4A, MS4A6A, MS4A7, MSANTD4, MSLN, MSTO1, MTIF3, MTO1, MVB12B, MYD88, MYL4, MYLK4, MYNN, MYO1F, MYO1G, MYO7B, NAA16, NANOS3, NBEAL2, NCF1, NCR3, NDRG3, NDRG4,
NECAP2, NEK9, NFAM1, NIBAN1, NKX2-3, NKX2-5, NLRC3, NLRC5, NOX5, NPIPB3, NPPB, NR0B2, NR2F2, NR5A1, NRBF2, NSD2, NSD3, NSMCE3, NTHL1, NUBP2, NUDCD1, NUDT2, NUDT9, NUP210, NXT2,
OGFR, OLFML3, OSBPL5, OSTC, P2RX5, P2RY13, PADI4, PAPLN, PARVG, PCDH18, PCDHA6, PCID2, PCNX2, PCYOX1L, PDCD4, PDCL3, PDE9A, PDLIM2, PDPK1, PEAK1, PEAR1, PEF1, PGGHG, PHB2, PHLDB1,
PHLDB2, PIDD1, PIGO, PIK3AP1, PIK3R5, PIKFYVE, PKN2, PLA2G2A, PLA2G2D, PLA2G2F, PLA2G7, PLAAT4, PLAC8, PLCG2, PLCH2, PLEK, PLEKHG2, PLEKHG3, PLEKHG4, PLEKHG5, PLEKHM1, PLVAP, PM20D1, PMEL, PMP22,
PNPLA7, POLK, POLR1B, POU2AF1, POU2F1, POU2F2, PPARD, PPP1R16A, PPP1R3E, PPP1R9B, PPY, PRAG1, PRELP, PRMT7, PRRC1, PSME1, PYCR3, QTRT1, RAB11FIP1, RAB3GAP2, RAB6A, RABIF, RAD52, RAPGEF1, RASA2,
RASAL3, RASGRP2, RB1CC1, RBBP6, RBL2, RBP5, RELT, RHBDF2, RHOT2, RIC1, RIN3, RNASET2, RND3, RNF13, RNF213, RNF31, RPE, RPP14, RPP21, RPS7, RRN3, RSF1, RSL24D1, S100A4, S1PR4,
SAMD9L, SAP25, SASH3, SBNO2, SCAF1, SCIMP, SDHAF3, SDK1, SEC14L3, SEC31A, SEMA3G, SEPTIN1, SEPTIN10, SERPINA9, SERPINI2, SGCA, SH2D1B, SH2D4B, SH3RF3, SHANK3, SHE, SHROOM3, SIGLEC1, SIGLEC10, SIGLEC15,
SIGLEC7, SIGLEC8, SIRT6, SIRT7, SLAMF6, SLAMF7, SLC11A1, SLC12A7, SLC17A9, SLC27A3, SLC35E2B, SLC35H1, SLC37A2, SLC38A11, SLC38A12, SLC43A2, SLC46A1, SLC49A3, SLC7A8, SLC9A9, SLFN11, SLIRP, SMAD2, SMIM8, SNAPC5,
SNED1, SNX29, SP2, SPATA13, SPINK1, SPINK8, SPOCD1, SPSB2, SREBF1, SSPN, SSR4, ST6GAL1, STAB2, STARD3, STK16, STK40, STON2, SUDS3, SULT1C4, SULT1E1, SWSAP1, SYNE1, SYNE2, SZT2, TADA2A,
TAF1C, TAGAP, TANK, TAOK3, TBK1, TBX5, TBX6, TCAF2, TCEA3, TCF7L2, TEDC1, TEN1, THEMIS, TIGIT, TIRAP, TLR10, TLR4, TMC6, TMC8, TMCO6, TMEM107, TMEM150C, TMEM259, TMEM60, TMUB1,
TNFAIP6, TNFRSF10B, TNFRSF10C, TNFRSF11A, TNFRSF13B, TNFRSF14, TNFRSF19, TNFSF13, TNFSF13B, TNFSF14, TNPO1, TNS3, TP53RK, TPD52, TRA2B, TRABD, TRAF1, TRIM17, TRIM28, TRIM56, TRIM68, TRUB1, TSNAX, TTYH3, U2AF1,
UBD, UBE2J1, UBIAD1, UBR4, UBTD2, UCKL1, UCP2, UNC13D, UNC93A, USHBP1, USP3, USP47, VASP, VAV1, VMP1, VOPP1, VPREB3, VPS29, VSIR, VSTM1, WASHC2A, WDFY4, WDR81, XAB2, ZBP1,
ZBTB18, ZDHHC4, ZFP37, ZFTRAF1, ZFY, ZKSCAN1, ZMIZ2, ZNF160, ZNF17, ZNF180, ZNF366, ZNF395, ZNF444, ZNF503, ZNF521, ZNF527, ZNF563, ZNF587, ZNF598, ZNF614, ZNF710, ZNF713, ZNF724, ZNF789, ZSCAN18,
ZSCAN25, ZSWIM4, ZZZ3
